# lanosterol synthase activity

Organism: Schizosaccharomyces pombe
Source: Gene Ontology annotations
Aspect: molecular function
Evidence codes: IBA biological aspect of ancestor; IEA electronic annotation

Catalysis of the reaction: (S)-2,3-epoxysqualene = lanosterol. This is a cyclization reaction that forms the sterol nucleus.

Genes annotated directly (1):
- erg7 (lanosterol synthase Erg7): enables, IEA; IBA

Identifier: GO:0000250
Synonyms: 2,3-epoxysqualene-lanosterol cyclase activity; OSC; oxidosqualene-lanosterol cyclase activity; oxidosqualene:lanosterol cyclase activity
Parent terms: is a oxidosqualene cyclase activity
